Decreased transferrin saturation
Homo sapiens, Human Phenotype Ontology gene annotations

A below normal level of saturation of serum transferrin with iron.

Identifier: HP:0012464
Parent terms: is a Abnormal transferrin saturation

Genes with this phenotype in their diseases (6):
- WAS (WASP actin nucleation promoting factor): Wiskott-Aldrich syndrome (OMIM:301000, 1/1)
- STEAP3 (STEAP3 metalloreductase): Severe congenital hypochromic anemia with ringed sideroblasts (ORPHA:300298, very frequent)
- BCS1L (BCS1 ubiquinol-cytochrome c reductase complex chaperone): GRACILE syndrome (ORPHA:53693, very frequent)
- TMPRSS6 (transmembrane serine protease 6): IRIDA syndrome (ORPHA:209981, frequent)
- FTH1 (ferritin heavy chain 1): neurodegeneration with brain iron accumulation 9 (OMIM:620669, 3/5)
- FTL (ferritin light chain): hereditary hyperferritinemia with congenital cataracts (OMIM:600886, 1/7)
